GO term: DNA helicase activity
Species: Danio rerio
Database: Gene Ontology annotations
Description: Unwinding of a DNA helix, driven by ATP hydrolysis.
Identifier: GO:0003678
Synonyms: ATP-dependent DNA helicase activity
Parent terms: is a helicase activity; is a ATP-dependent activity, acting on DNA
Child terms with annotated genes: four-way junction helicase activity (4); single-stranded DNA helicase activity (7); 3'-5' DNA helicase activity (17); 5'-3' DNA helicase activity (11)
Aspect: molecular function
Evidence codes: IBA biological aspect of ancestor; IEA electronic annotation; ISS sequence or structural similarity

Genes annotated directly (5):
- dhx30 (DExH-box helicase 30): enables, IBA
- dhx36 (DEAH-box helicase 36): enables, IBA
- g3bp1 (G3BP stress granule assembly factor 1): enables, IBA
- ruvbl2 (RuvB-like AAA ATPase 2): enables, IEA; ISS; IBA
- supv3l1 (SUV3-like helicase): enables, ISS

Genes annotated directly: enables, IEA (14):
blm, brip1, chd1l, chd8, ercc3, fbh1, helb, mcm2, mcm3, pif1, polq, si:dkey-29j8.3, xrcc5, xrcc6

Genes annotated directly: enables, IEA; IBA (4):
ddx11, rtel1, ruvbl1, twnk

Further genes annotated to more specific terms (18):
ighmbp2, fancm, mcm8, chtf18, helz2b, hfm1, dna2, smarcal1, upf1, mcm9, dhx9, recql, wrn, ascc3, helz2a, recql5, helq, recql4
